Organism: Homo sapiens
Source: Harmonizome
Protein domains predicted for gene products based on sequence similarity to known domain signatures

Prolyl-tRNA synthetase, class II: EPRS1
Cadherin-like beta sandwich domain: CPED1
Plasma membrane calcium-transporting ATPase 3: ATP2B3
Somatotropin hormone: CSH1, CSHL1, GH1, GH2, PRL
tRNA pseudouridine synthase II, TruB: TRUB1
Chromodomain-helicase-DNA-binding protein 4: CHD4
Prostaglandin G/H synthase 1: PTGS1
TMEM125 protein family: TMEM125
MSP domain: CFAP65, MOSPD1, MOSPD2, MOSPD3, VAPA, VAPB
Ribosomal protein S21e: RPS21
Signal transducer and activation of transcription 1, TAZ2 binding domain, C-terminal: STAT1
Adenylate kinase, isozyme 1/5: AK1, AK5
D-site 20S pre-rRNA nuclease Nob1: NOB1
Transcription factor SOX-14: SOX14
Voltage gated sodium channel, alpha-4 subunit, mammalian: SCN4A
LanC-like protein, eukaryotic: LANCL1, LANCL2, LANCL3
Glutathione synthase, eukaryotic: GSS
Ribosomal protein L37ae: RPL37A
Tyrosine-protein kinase, non-receptor, TYK2, N-terminal: TYK2
Cytochrome cd1-nitrite reductase-like, haem d1 domain: COPA, EML6
TsaA-like domain: TRMO
Inhibin, beta A subunit: INHBA
PTHB1, N-terminal domain: BBS9
Protein-tyrosine phosphatase, non-receptor type-14, -21: PTPN14, PTPN21
Gonadotropin hormone receptor, transmembrane domain: FSHR
Prostaglandin D synthase: LCN12, LCN15, PTGDS
ATPase, F0 complex, subunit F6, mitochondrial subgroup: ATP5PF
Spt6 acidic, N-terminal domain: SUPT6H
Ribosomal protein L27/L41, mitochondrial: MRPL41
PUG domain: ERN1, ERN2, NGLY1, RNASEL, UBXN6

Collection: InterPro Predicted Protein Domain Annotations
